Organism: Homo sapiens
Source: TransmiR v3, literature

Activated microRNAs (8):
- hsa-mir-19b: PMID 19148830
- hsa-mir-20a: PMID 19148830
- hsa-mir-143: PMID 21505201
- hsa-mir-92a: PMID 19148830
- hsa-mir-19a: PMID 19148830
- hsa-mir-17: PMID 19148830
- hsa-mir-145: PMID 21505201
- hsa-mir-18a: PMID 19148830

Transcription factor: NKX2-5 (NK2 homeobox 5)
